Organism: Rattus norvegicus
Source: Rat Genome Database disease ontology annotations
Evidence codes: ISO sequence orthology

Genes annotated directly (3):
- Flna (filamin A): ISO from CTD PMID:17632775
- Med12 (mediator complex subunit 12): ISO from ClinVar PMID:16199547; ISO from CTD PMID:17334363; ISO PMID:17334363; 1 more
- Cask (calcium/calmodulin dependent serine protein kinase): ISO from CTD; ISO PMID:19200522; ISO from ClinVar PMID:25741868

Disease: FG syndrome
A syndrome characterized by retardation, hyperactivity, hypotonia, broad thumbs, big first toes and a characteristic facial appearance including macrocephaly and has an X-linked recessive inheritance pattern.
Identifier: DOID:14711
Synonyms: FGS; Keller syndrome; OKS; Opitz-Kaveggia syndrome
Parent terms: is a X-linked recessive disease; is a imperforate anus; is a syndrome; is a Constipation; is a Agenesis of Corpus Callosum; is a Muscle Hypotonia; is a X-Linked Intellectual Developmental Disorders
Child terms with annotated genes: FG Syndrome 4 (1); FG Syndrome 2 (1); FG Syndrome 1 (1)
